Organism: Homo sapiens
Source: Orphanet rare diseases and associated genes

Associated genes (1):
- TRNT1 (tRNA nucleotidyl transferase 1): disease-causing germline mutation(s) (loss of function), PMID:25193871

Disease: Congenital sideroblastic anemia-B-cell immunodeficiency-periodic fever-developmental delay syndrome
A form of constitutional sideroblastic anemia characterized by severe microcytic anemia, B-cell lymphopenia , panhypogammaglobulinemia and variable neurodegeneration. The disease presents in infancy with recurrent febrile illnesses, gastrointestinal disturbances, developmental delay, seizures, ataxia and sensorineural deafness.
Identifier: ORPHA:369861
Parent terms: is a Rare immune disease with inflammatory bowel disease; is a Constitutional sideroblastic anemia; is a Common variable immunodeficiency phenotype due to germinal monogenic mutation
